Organism: Saccharomyces cerevisiae
Source: YeastEnrichr library GO Biological Process 2018
Set type: genes annotated to a Gene Ontology biological process

Genes (18):
CSL4, DIS3, GSP1, LRP1, MPP6, MTR3, MTR4, REX2, REX3, RNH70, RRP4, RRP40, RRP42, RRP43, RRP45, RRP46, RRP6, SKI6

Set: exonucleolytic trimming to generate mature 3'-end of 5.8S rRNA from tricistronic rRNA transcript (SSU-rRNA, 5.8S rRNA, LSU-rRNA) (GO:0000467)
